Set: Lung V2 (HLCA)-ann Finest level-Basal Resting
Species: Homo sapiens
Database: Enrichr library Azimuth 2023
Set type: marker genes of a cell type
Resource: https://azimuth.hubmapconsortium.org/

Genes (9):
- BCAM (basal cell adhesion molecule (Lutheran blood group))
- IGFBP2 (insulin like growth factor binding protein 2)
- KRT15 (keratin 15)
- KRT17 (keratin 17)
- KRT19 (keratin 19)
- KRT5 (keratin 5)
- LAMB3 (laminin subunit beta 3)
- PERP (p53 apoptosis effector related to PMP22)
- S100A2 (S100 calcium binding protein A2)
